# REACTOME_GENE_SILENCING_BY_RNA

Organism: Homo sapiens
Source: MSigDB 2026.2.Hs, Reactome pathways

Gene Silencing by RNA

Members (109):
H4C1 PLD6 XPO5 POLR2F H4C8 FKBP6 DGCR8 H2AZ2 H3C12 H4C4 TDRD6 POLR2E POLR2D H4C2 H2BC6 H3C14 POLR2L H4C9 TDRD12 H4C5 TDRD1 POLR2C H3-3B POLR2A H2AC8
H4C13 PIWIL4 H2AC20 POLR2H H3C11 H3C2 H4C3 H2AB1 TSNAX ANG H2BC1 H2AC14 HENMT1 DDX4 H2BC11 H4C12 ELAC2 H2BC4 PIWIL1 TDRD9 POLR2B H2AC18 H2AC4 MAEL H2BC17
AGO4 RAN TNRC6A AGO3 H2BC13 H2AX H2BC7 H2AC7 H2BC14 H2BC3 TNRC6C TSN POLR2I H2BC15 BCDIN3D H3C1 H2BC10 H3C8 H3C10 H2BC5 H4C15 DROSHA H3C4 H4C14 H3C3
H3C13 H2BC8 H4C16 PRKRA H2AC6 H3C15 H3C7 IPO8 AGO2 H2BC21 DICER1 H2BC26 POLR2G ASZ1 POLR2J H2BC12L H2AJ H2BC12 POLR2K MIR23B MYBL1 TDRKH TNRC6B H3C6 AGO1
H2AC19 H4C11 H3-3A TARBP2 PIWIL2 H4C6 HSP90AA1 MOV10L1 H2BC9

Exact source: R-HSA-211000
